apolipoprotein A-I binding
Homo sapiens, Gene Ontology annotations

Binding to apolipoprotein A-I.

Identifier: GO:0034186
Parent terms: is a apolipoprotein binding
Aspect: molecular function
Evidence codes: IPI physical interaction

Genes annotated directly (5):
- ABCA1 (ATP binding cassette subfamily A member 1): enables, IPI with APOA1 PMID:11162594; IPI with APOA1 PMID:16443932
- HSPD1 (heat shock protein family D (Hsp60) member 1): enables, IPI with APOA1 PMID:11027668
- TREM2 (triggering receptor expressed on myeloid cells 2): enables, IPI with APOA1 PMID:27477018
- SCARB1 (scavenger receptor class B member 1): enables, IPI with APOA1 PMID:10764676; IPI with APOA1 PMID:12651854
- LCAT (lecithin-cholesterol acyltransferase): enables, IPI with APOA1 PMID:1587806
